vaginal hemorrhage
Mus musculus, Mouse Genome Informatics, Mammalian Phenotype annotations of single-gene genotypes

bleeding into the vagina

Identifier: MP:0031137
Synonyms: vagina haemorrhage; vagina hemorrhage; vaginal bleeding; vaginal haemorrhage
Parent terms: is a internal hemorrhage; is a genital hemorrhage; is a abnormal vagina physiology

Genes whose perturbation gives this phenotype (3):
- Fga (fibrinogen alpha chain): Fga<tm1Jld>/Fga<tm1Jld> PMID:7649481
- Fgg (fibrinogen gamma chain): Fgg<tm1Fjc>/Fgg<tm1Fjc> PMID:11891199
- Kpna1 (karyopherin subunit alpha 1): Kpna1<tm1.2Yyo>/Kpna1<tm1.2Yyo> PMID:21371262
